autosomal recessive intellectual developmental disorder 66
Homo sapiens, Rat Genome Database disease ontology annotations

An autosomal recessive intellectual developmental disorder that is characterized by delayed speech development, neuropsychiatric symptoms, and relatively normal life span and that has material basis in homozygous mutation in the C12ORF4 gene on chromosome 12p13.

Identifier: DOID:0081227
Synonyms: INTELLECTUAL DISABILITY, AUTOSOMAL RECESSIVE 66; mental retardation, autosomal recessive 66; MRT66
Parent terms: is a autosomal recessive intellectual developmental disorder
Evidence codes: IAGP association of genotype and phenotype

Genes annotated directly (1):
- FERRY3 (FERRY endosomal RAB5 effector complex subunit 3): IAGP from OMIM
